# PMC4467679-12967 2015 546 MOESM3 ESM.csv--E4F1 E4F1

Organism: Homo sapiens
Source: Enrichr library Rummagene transcription factors
Set type: gene sets mined from supplementary tables of open-access papers
Resource: https://rummagene.com/

Genes (21):
TNIK ZNF764 PMF1 TRAP1 SP100 IFNGR1 PMF1-BGLAP MARK2 TNNI2 POLR2G RBM39 P2RX7 METTL17 TCEA1 RAB27A RAP1GDS1 TAF1B RPS6KA4 PREX2 ZNF174 CIB1

Study: PMC4467679
